Organism: Homo sapiens
Source: ENCORI (starBase), predicted sites supported by Argonaute CLIP-seq

Targets (1211):
AAK1, AARS1, ABCA1, ABCE1, ABCF3, ABHD17B, ABI2, ABI3BP, ABLIM1, ABRACL, AC004687.2, AC093884.1, ACAT1, ACSL1, ACSS2, ACTA2, ACTR10, ACTR2, ACVR2B, ACYP2, ADAM23, ADAMTS5, ADAMTS9, ADCY6, ADCY9,
ADGRD1, ADGRE5, ADGRF5, ADGRL4, ADIPOR1, ADIPOR2, ADNP2, ADRA2A, AEBP2, AFF1, AFF4, AGAP1, AGAP3, AGBL5, AGFG1, AGO1, AHR, AIRIM, AJUBA, AK3, AKAP11, AKAP12, AL138752.2, AL355312.5, AL591806.2,
ALCAM, ALDH1L2, ALG10, ALG10B, AMER2, AMFR, AMMECR1, AMMECR1L, ANAPC11, ANGEL1, ANKFY1, ANKMY2, ANKRA2, ANKRD10, ANKRD13C, ANKRD52, ANLN, ANTXR1, ANXA1, AP001273.2, AP1G1, AP1S3, AP2B1, AP3D1, AP3S1,
APLP1, APLP2, ARF6, ARFGEF1, ARFGEF2, ARGLU1, ARHGAP29, ARHGAP5, ARHGEF12, ARID2, ARID5B, ARK2N, ARL1, ARL10, ARL2BP, ARL5B, ARL6IP1, ARL6IP5, ARMCX5-GPRASP2, ARPP19, ARRDC3, ASPH, ATAD1, ATF2, ATG12,
ATOSA, ATP11C, ATP13A3, ATP1A1, ATP1A2, ATP1B3, ATP2B4, ATP6V0A2, ATP6V1A, ATP6V1B2, ATP6V1C1, ATP6V1G1, ATP8A1, ATPAF1, ATRNL1, ATXN1L, ATXN2L, ATXN7, B3GLCT, B3GNT2, B4GALT1, B4GALT5, BAG5, BAHCC1, BAMBI,
BAZ1A, BAZ2A, BCAP29, BCL11A, BCL2L11, BCL7A, BCLAF3, BEND3, BEX3, BLOC1S2, BMI1, BMPR2, BNC2, BNIP2, BOD1L1, BPNT2, BPTF, BRPF3, BRWD1, BTBD7, BTF3L4, BUB3, BZW1, C1S, C21orf91,
C5orf24, C6orf89, C9orf72, CA2, CAB39, CABLES1, CACNA2D1, CADM4, CALB2, CANT1, CAP1, CAP2, CAPNS1, CAPZA1, CASP2, CASP7, CAST, CBX4, CBX5, CCAR2, CCDC117, CCDC88A, CCL22, CCND1, CCND3,
CCNL1, CCNT1, CCNT2, CCPG1, CCSAP, CCSER2, CD46, CD47, CD59, CDC37, CDC50A, CDC50B, CDCA8, CDH11, CDH13, CDKL2, CDS1, CDS2, CEACAM1, CEBPB, CELF2, CELSR3, CENPF, CEP112, CEP170,
CFAP20, CGGBP1, CHD8, CHEK1, CHIC1, CHL1, CHMP1A, CHN1, CHORDC1, CHP1, CILK1, CKAP2, CLDN1, CLDN11, CLIC4, CLN6, CLNS1A, CLOCK, CLSTN1, CLTC, CMTM4, CMTM7, CNIH2, CNKSR2, CNOT2,
CNOT6, COL13A1, COL1A1, COL4A1, COL4A6, COL6A1, CPD, CPEB3, CPEB4, CPLX2, CPNE8, CPS1, CPSF2, CPTP, CREB1, CREB3L2, CREB5, CREBBP, CREBRF, CREBZF, CSNK1G1, CSRNP1, CSRNP2, CTDSP2, CTDSPL,
CTDSPL2, CTH, CTSK, CTTN, CUL4B, CUX1, CXCL10, CXCL12, CXCL5, CYB5R4, CYBRD1, CYRIA, CYRIB, CYTH1, DAAM1, DAPK1, DAZAP2, DCAF7, DCK, DCLK1, DCLRE1B, DCTN5, DCUN1D4, DCUN1D5, DDAH1,
DDOST, DDX17, DDX3X, DENND11, DENND6A, DENR, DEPDC1, DEPDC1B, DFFA, DICER1, DIO2, DIP2A, DIP2B, DMXL2, DNAJA1, DNAJA2, DNAJB14, DNAJB9, DNM2, DNM3, DNMBP, DNMT1, DOCK4, DRAM1, DTL,
DTNA, DUS4L-BCAP29, DUSP22, DYNC1LI2, DYNLT3, E2F3, EAF1, EDEM1, EDEM3, EDN1, EEIG2, EFNA3, EHF, EIF1, EIF1AX, EIF2AK4, EIF4A1, EIF4E, EIF4EBP2, ELF1, ELF2, ELL2, ELMOD2, ELOA, ELOVL4,
ELOVL6, EMC4, EMCN, EML4, EMP1, EMP2, ENAH, ENOPH1, ENPP5, ENTREP3, EPAS1, EPB41L2, EPHA5, ERBIN, ERMP1, ERO1A, ERO1B, ESR1, ESRRG, ETFA, ETNK1, ETV5, EVI2A, EXOC8, F11R,
FAABTP, FADS1, FAM120A, FAM13A, FAM168B, FAM171B, FAM199X, FAM3C, FAM76B, FAM8A1, FANCD2, FAR1, FAT3, FBLN1, FBLN5, FBN2, FBXL19, FBXL5, FBXO28, FBXO3, FBXO38, FCHSD2, FEN1, FGD4, FGF2,
FHIP2A, FIGN, FIGNL1, FILIP1, FIZ1, FKBP5, FLRT2, FLT1, FMN2, FMR1, FNBP1, FNBP1L, FNDC3A, FOXJ3, FOXO3, FRMD6, FRS2, FSTL1, FUCA1, FUS, FXN, FYCO1, FZD5, FZD6, FZR1,
G2E3, G3BP1, GABRA1, GADD45A, GALC, GALNT2, GAS1, GASK1B, GATAD2B, GBP3, GDI2, GEMIN2, GGA3, GID4, GID8, GIMAP4, GLG1, GLO1, GLRX3, GLS, GMFB, GMNN, GNAI1, GNAQ, GNAS,
GNB4, GNG12, GNG2, GNL3L, GNPNAT1, GOLM2, GOLPH3, GOT1, GPC3, GPD1L, GPD2, GPM6B, GPR155, GPR180, GPRASP1, GPRASP3, GPX8, GRB2, GREM1, GRIA2, GRIN2A, GRK2, GRK3, GRM3, GRPEL2,
GRSF1, GSDME, GSK3B, GSTA4, GSTM3, GXYLT1, H2AX, H3-3B, HACD2, HAND1, HAS3, HAT1, HBEGF, HBS1L, HEG1, HELZ, HERC3, HERPUD1, HEY1, HHIP, HIF1A, HIF3A, HIPK1, HIPK2, HIPK3,
HIVEP2, HLF, HMGN2, HMGXB4, HNRNPA3, HNRNPK, HNRNPU, HOPX, HOXB7, HOXD1, HP1BP3, HPS4, HSBP1, HSDL1, HSPA12A, HSPA9, ID4, IFIT1, IFT80, IGF1R, IGFBP3, IGFBP5, IKZF2, IL13RA1, IL17RA,
ING5, INPP5A, INSM1, INSR, IPMK, IQGAP1, IREB2, IRF2BP2, IRF4, IRS2, ISCA2, ITFG1, ITGA2, ITGA4, ITGA8, ITGAV, ITPR1, ITPRID2, JADE3, JAZF1, JCAD, JMJD1C, KALRN, KANK1, KANSL1L,
KANSL2, KAT6A, KBTBD8, KCNK1, KCTD10, KCTD12, KCTD2, KCTD20, KDELR2, KDM5B, KDM6A, KIF1B, KIF21A, KIF3A, KIT, KLF11, KLHL24, KLHL9, KMT2D, KPNA2, KRAS, LAMTOR5, LANCL1, LARP1, LCLAT1,
LCOR, LDLRAD3, LGI1, LHFPL2, LIFR, LIMA1, LIMCH1, LIN28B, LITAF, LIX1L, LMBRD1, LNPEP, LNX2, LONRF1, LPP, LRATD2, LRCH4, LRIF1, LRP11, LRP12, LRRC57, LRRC58, LRRFIP2, LSM14A, LTAP1,
LTN1, LUC7L2, LYPLA1, LYSMD1, MAGEB1, MAGT1, MALL, MAN1A2, MANEAL, MANSC1, MAP1B, MAP1LC3B, MAP2K4, MAP3K21, MAP3K7, MAPK1IP1L, MAPRE1, MAU2, MBD1, MBNL2, MCL1, MCM10, MDM4, MECOM, MED17,
MED23, MED8, MEF2A, MEIS2, METAP2, METTL9, MEX3C, MFN1, MFSD1, MIDEAS, MIER3, MKI67, MLLT11, MME, MMP2, MNT, MOB1A, MON2, MORC3, MORF4L2, MORN4, MOSPD2, MPPE1, MPZL1, MPZL2,
MRE11, MRFAP1, MRPL19, MRPL30, MRPL50, MRS2, MRTFB, MSL1, MTAP, MTF2, MTMR6, MTR, MTSS1, MTURN, MTUS1, MTX3, MXD1, MYCT1, MYDGF, MYLK, MYNN, MYPOP, MYZAP, MZT1, NAA30,
NAA50, NABP1, NADK2, NAP1L1, NAPB, NCAM1, NCBP1, NCK1, NCOA4, NCOA7, NDFIP1, NDRG3, NDUFS2, NEBL, NEFL, NEMP1, NF1, NFAT5, NFE2L2, NFIB, NIPSNAP2, NIPSNAP3A, NOVA1, NPAS2, NPAT,
NR1D2, NR2F1, NR2F2, NR2F6, NRCAM, NRXN3, NSD2, NT5DC1, NTN4, NUAK1, NUAK2, NUDCD3, NUDT21, NUP210, NUP98, OAS2, OBI1, OCIAD1, OGA, ONECUT2, OPA1, OPN3, ORC2, OSBP, OSBPL10,
OSBPL8, PABIR1, PACSIN2, PAFAH1B1, PAICS, PAK1, PAK2, PALM2AKAP2, PAN3, PANK3, PAPSS2, PARVA, PBXIP1, PCBD2, PCGF5, PCK1, PCNX1, PCTP, PDE10A, PDE4B, PDE5A, PDGFA, PDGFC, PDIK1L, PDK4,
PDP1, PDPK1, PDXK, PEG10, PELI1, PEX11B, PFDN4, PFKFB3, PGAP1, PGK1, PGM2L1, PGS1, PHACTR2, PHC3, PHF20, PHIP, PHLDA2, PIK3C2A, PIK3C3, PIK3R1, PIKFYVE, PJA2, PKN2, PLD6, PLEKHA2,
PLEKHF2, PLOD2, PLPP3, PLSCR4, PNMA2, PNPLA8, PNPO, PODXL, POFUT1, POGK, POLE3, POLI, POLR1A, POLR1F, POU2F1, POU3F2, POU4F1, PPCS, PPIL1, PPM1K, PPP1CB, PPP1R12A, PPP1R15B, PPP1R2, PPP2CA,
PPP2CB, PPP2R2A, PPP2R5E, PPP3CA, PPP3CB, PPP6R3, PRDM2, PRDX3, PRKAA2, PRKACB, PRNP, PROSER1, PROX1, PRPS1, PRR12, PSD4, PSMA1, PSMB5, PSMD10, PSMD5, PSPC1, PTBP3, PTCH1, PTCHD1, PTGES3,
PTGFRN, PTPRD, PTPRE, PURB, PXDN, QKI, RAB10, RAB11FIP1, RAB11FIP2, RAB1A, RAB22A, RAB27A, RAB27B, RAB8B, RABGAP1, RAC1, RAD21, RAN, RAP1GAP2, RAPGEF2, RARB, RASAL2, RASSF2, RB1, RB1CC1,
RBFOX2, RBM12B, RBM14, RBM20, RBM26, RBM39, RBM4B, RBM8A, RBSN, RCAN2, RECQL, REEP3, REPS2, REV3L, RFFL, RFT1, RFTN2, RGS4, RGS5, RHBDD2, RHOB, RHOBTB3, RHOQ, RHOT1, RIC1,
RIOK1, RLF, RLIM, RMND5A, RND3, RNF13, RNF141, RNF144B, RNF185, RNF214, RNF216, RNF4, ROBO1, RPRD1A, RPS6KA5, RPS6KB1, RRAS2, RRM2, RRP15, RTN4, RUNX1, RYBP, SACS, SAE1, SAFB,
SASH1, SASS6, SCAMP1, SCAMP2, SCML1, SCML2, SCPEP1, SCRN1, SCYL2, SDC2, SDCBP, SDE2, SEC22A, SEC22C, SEC62, SEC63, SECISBP2L, SEH1L, SEMA3A, SEMA6D, SERP1, SERPINB9, SET, SETD1B, SETD2,
SETD7, SETX, SF3A3, SFT2D1, SGPL1, SGPP1, SH3GL2, SH3PXD2A, SHANK3, SHB, SHC1, SHOC2, SHROOM3, SIAH2, SIKE1, SIX4, SKAP2, SKIC3, SLAMF6, SLAMF7, SLC12A5, SLC16A1, SLC16A9, SLC17A5, SLC1A4,
SLC25A36, SLC25A37, SLC25A40, SLC25A43, SLC26A2, SLC2A1, SLC30A1, SLC30A3, SLC30A9, SLC35A3, SLC35F2, SLC35F5, SLC36A1, SLC36A4, SLC38A1, SLC38A2, SLC39A10, SLC40A1, SLC44A1, SLC4A7, SLC5A3, SLC6A15, SLC6A6, SLC7A1, SLC7A11,
SLC7A2, SLFN11, SLFN5, SMAD2, SMAD4, SMAD5, SMARCA2, SMARCD2, SMCR8, SMG1, SMTN, SMURF1, SMURF2, SNAI2, SNCB, SND1, SNRNP27, SNRPD1, SNTB2, SNU13, SNX14, SNX18, SNX9, SOCS2, SOX4,
SOX6, SP4, SPDL1, SPHKAP, SPIN1, SPIN4, SPINT2, SPRTN, SPTBN1, SPTY2D1, SRD5A1, SREK1, SRF, SRPK1, SRPK2, SRSF12, SRSF7, SS18, SSR1, SSX2IP, ST18, STAC, STAG2, STARD7, STAT1,
STC2, STK35, STK38, STK4, STS, STXBP3, STXBP5, SUCLG1, SUCLG2, SUDS3, SUPT4H1, SUSD6, SVIP, SYF2, SYNE1, SYNE3, SYNJ1, SYNJ2BP, SYP, SYPL1, SYT4, TAB2, TAF11, TAF13, TAF4,
TAF8, TANK, TAOK1, TBC1D13, TBC1D4, TBC1D9B, TBCA, TBR1, TBX18, TCEAL5, TEAD1, TENT4A, TENT4B, TENT5C, TGFBR1, TGFBR2, TGFBR3, TGM2, THSD7A, TIAM1, TIMP2, TIPIN, TLR10, TM2D3, TM9SF3,
TMED10, TMEM106C, TMEM161B, TMEM170B, TMEM181, TMEM182, TMEM248, TMEM33, TMEM38B, TMEM39A, TMEM47, TMEM50A, TMEM70, TMF1, TMOD2, TMTC2, TMX4, TNFAIP3, TNFRSF10B, TNFSF9, TNKS2, TNPO1, TNRC6A, TNRC6B, TNS3,
TOMM22, TOMM34, TOMM5, TOP2A, TOR1AIP1, TP53RK, TPMT, TRAF4, TRIB1, TRIM16, TRIM2, TRIM37, TRIM4, TRIM41, TRIM65, TRIM8, TRIP11, TRMT61A, TSC22D2, TSKU, TSPAN13, TSPYL4, TTC17, TTC5, TTR,
TVP23B, TVP23C, TWSG1, TXNRD1, UBA2, UBE2D3, UBE2E1, UBE2G1, UBE2N, UBE2O, UBE3C, UBL3, UBN1, UBQLN2, UBXN2B, UCN2, UQCRH, URB2, USP1, USP25, USP36, USP37, USP46, USP47, USP6NL,
UTRN, VAMP4, VANGL1, VAPB, VASH2, VCPKMT, VDAC1, VDAC3, VEGFA, VEZF1, VGLL3, VGLL4, VLDLR, VMA21, VOPP1, VPS13D, VPS26C, VPS4B, VSNL1, WARS1, WDFY1, WDR17, WDR26, WDR36, WDR37,
WDR47, WDR7, WEE1, WIZ, WNK1, WNK3, WRNIP1, WWC1, WWC3, XBP1, XIAP, XKR8, XPOT, XRN1, YOD1, YPEL5, YRDC, YTHDF1, YTHDF2, YWHAB, ZBED11, ZBED4, ZBTB18, ZBTB34, ZBTB39,
ZBTB41, ZBTB7A, ZC3H12C, ZCCHC2, ZDBF2, ZDHHC2, ZEB2, ZFHX3, ZFYVE16, ZKSCAN8, ZMYM2, ZMYND8, ZNF10, ZNF146, ZNF213, ZNF254, ZNF264, ZNF286A, ZNF322, ZNF331, ZNF37A, ZNF395, ZNF516, ZNF584, ZNF614,
ZNF680, ZNF681, ZNF697, ZNF746, ZNF804A, ZNF823, ZNF85, ZNF92, ZNFX1, ZSWIM6, ZZZ3

microRNA: hsa-miR-376c-3p
